DisGeNET
Organism: Homo sapiens
Source: Enrichr
Each entry lists genes associated with a disease.

BCKDHB, BCKDHA, SPN, DBT, ARID4B, DLD, PPM1K, BCAT2 (Maple Syrup Urine Disease)
BCKDHB, BCKDHA, DBT, PPM1K, BCAT2 (Maple Syrup Urine Disease, Thiamine Responsive)
BEAN1, CACNA1A, TK2, SIL1, GNRH1 (Marie Cerebellar Ataxia)
CDKN2A, ANPEP, CDKN2B, LTB, IL2, JAK2 (Mature T ALL)
IFNA13, IFNA2, IFNA1, IFNA17, PTCH1, IFN1@, EGFR, TP53 (Mature Teratoma)
PINK1, MTG1, SCN9A, GCH1, AVIL, OPRM1, COMT (Mechanical pain)
SHH, FOXF1, RBM8A, FGFR1, GPC4, GPC3 (Meckel Diverticulum)
PTPN1, KIT, IGHV1-12, THM, JAK3 (Mediastinal Neoplasms)
ARSA, ACADM, CDH15, TSPO, ACADS, ISM1, SOCS6 (Medium-chain acyl-coenzyme A dehydrogenase deficiency)
ANTXR1, KRT5, ERBB2, SCGB3A1, BRCA1, ESR1, TP53, OTUD4 (Medullary carcinoma of breast)
MUC1, INVS, TMEM218, NPHP3, MLYCD, HNF1B, UMOD (Medullary cystic disease)
GDNF, TMEM218, ATP12A, ATP6V1B1, PAX2 (Medullary sponge kidney)
JAG1, GDNF, TMEM67, RPGRIP1L, UMOD, CC2D2A (Medullary sponge kidney disease)
IL1A, IL1B, MT-TW, IL6, RRM2B, TNF, VDAC1, CAMKMT (Megaconial Myopathies)
AVPR2, LMOD1, MYH11, MYLK, ACTG2, AQP2 (Megacystis)
CHRM3, LMOD1, MYH11, MYLK, ACTG2 (Megacystis microcolon intestinal hypoperistalsis syndrome)
CXCL8, CXCL12, CXCR4, PAEP, JAK2 (Megakaryocytic hyperplasia)
CDKN1B, PIK3CA, AKT3, AKT1, PTPN11, CIB1, PIK3R2, MTOR (Megalencephaly cutis marmorata telangiectatica congenita)
AMN, CUBN, CBLIF, NDUFB3, TNFAIP1, MTR (Megaloblastic anemia due to inborn errors of metabolism)
IL4I1, RTL1, MLANA, IFNG, EGFR, MICA, VEGFA (Melanoma recurrent)
RCVRN, TRPM1, IMMT, IMMTP1, TTN (Melanoma-Associated Retinopathy)
C1QA, DGKE, PON1, CFH, TSLP, ALB, CD46 (Membranoproliferative Glomerulonephritis, Type I)
C1QA, DGKE, PON1, CFH, TSLP, ALB (Membranoproliferative Glomerulonephritis, Type III)
TOMM40, MYH9, APOE, GC, BAIAP2, GLI3 (Memory performance)
CHST8, DRD2, ANKS1B, GPR137B, ADGRL3 (Memory, Short-Term)
CSF2, ERBB2, PVR, LAMC2, EGFR, CDR3, ALK (Meningeal Carcinomatosis)
CXCL8, IL4, RAD54L, AKT1, AOX1, VEGFA (Meningeal Neoplasms)
MMP13, C9, SLC11A1, MMP9, CFP (Meningitis, Meningococcal, Serogroup A)
MMP13, C9, SLC11A1, MMP9, CFP (Meningitis, Meningococcal, Serogroup B)
MMP13, C9, SLC11A1, MMP9, CFP (Meningitis, Meningococcal, Serogroup C)
MMP13, C9, SLC11A1, MMP9, CFP (Meningitis, Meningococcal, Serogroup W-135)
MMP13, C9, SLC11A1, MMP9, CFP (Meningitis, Meningococcal, Serogroup Y)
NOTCH3, TMEM216, SC5D, MNX1, ZSWIM6 (Meningocele)
FKRP, POMT1, POMT2, FKTN, LARGE1 (Meningoencephalocele)
GFI1B, POR, CDH23, CYP11B1, HSD3B2, NBEAL2, ATP7B (Menstrual abnormalities)
DLG3, MRX27, GDI1, THOC2, HPRT1, ARHGEF6 (Mental Retardation, X-Linked 46)
EGF, HDAC4, AXL, NF1, TP53 (Mesenchymal Glioblastoma)
TFAP2B, MKKS, CPLANE1, HOXD13, GLI3 (Mesoaxial hand polydactyly)
NT5DC1, MARCKSL1, RPPH1, COL10A1, RNASEH1, WLS, ABCC1 (Metaphyseal chondrodysplasia Schmid type)
CENPE, MMP13, CTC1, ACP5, SBDS (Metaphyseal sclerosis)
